Organism: Caenorhabditis elegans
Source: WormEnrichr library Anatomy AutoRIF Predicted zscore
Set type: genes predicted for the term from their co-expression with genes already linked to it

Genes (200):
rbf-1, F10E7.9, pxl-1, nep-26, klp-4, jph-1, frpr-5, jnk-1, gpcp-1, olrn-1, pde-4, unc-2, dmsr-1, F28E10.1, cab-1, nep-21, unc-1, glt-4, unc-18, unc-13, unc-14, H10E21.5, F40A3.1, seb-3, unc-36,
fbxa-24, mgl-2, cest-26, nrx-1, ampd-1, cpna-5, abts-3, rgs-6, jip-1, F20D6.8, syd-1, xbx-5, nlp-8, dlk-1, nep-2, K05F1.6, unk-1, K03A11.5, VM106R.1, trk-1, F54G2.1, gbb-2, F54C9.7, flp-9, twk-17,
unc-80, snt-4, T28D6.5, gar-2, cdka-1, plc-1, madd-4, npr-28, ncx-4, arrd-17, ptl-1, pef-1, lim-9, kcc-2, kin-1, dgk-5, lite-1, glc-3, ida-1, nlp-18, lin-18, flp-18, zig-5, nfki-1, catp-7,
daf-5, nep-11, ilcr-1, gbb-1, ist-1, C14A4.12, nlg-1, ckr-2, glb-24, pdf-1, shk-1, inx-1, hif-1, dmsr-8, Y9C2UA.1, eat-4, aexr-3, gpa-7, dop-1, lgc-56, T12A7.2, lec-3, atln-2, nhr-1, flp-6,
mfsd-6, nhr-88, jun-1, F07H5.4, T01E8.1, gar-1, prhg-1, pdfr-1, ZC581.9, T19D12.6, cka-2, unc-64, lev-10, sbt-1, slo-2, T07F12.4, pghm-1, camt-1, sipa-1, nlp-13, H01G02.3, C26D10.6, F32B5.6, kcnl-2, kcnl-1,
nssp-70, tpa-1, DH11.5, tax-6, F19C6.3, F46G10.2, cal-4, ras-1, egl-8, dop-5, kin-29, twk-7, rab-3, ccb-1, ace-2, unc-103, K11D9.3, unc-7, F21D12.3, egl-21, egl-10, shl-1, unc-9, mef-2, flp-7,
rpy-1, exp-2, clip-1, nlp-55, fbxl-1, ceh-18, cmk-1, qui-1, dop-2, dyn-1, lgc-50, amt-3, pde-1, kin-2, R02F11.2, ipla-7, cha-1, nrsn-1, unc-43, trp-2, ncs-2, zyx-1, clh-2, T13H5.1, kvs-3,
marc-5, W05H12.1, mpz-1, aex-6, F32B5.7, K09E9.4, F37A8.5, pitp-1, aat-5, npr-2, rskn-2, tom-1, R13H4.5, lgc-39, unc-58, nlp-14, K02A6.3, saeg-1, cdk-14, nlp-1, sue-1, tyra-3, glb-25, unc-10, pept-3

Gene set: head
